# NKRF (NFKB repressing factor)

Organism: Homo sapiens
Source: ChEA3 tissue library, muscle
Content: genes co-expressed with the factor in samples of this tissue

Co-expressed genes (300):
MZT1 PTGES3 YWHAE MIS18A NMU RNF138 HOXD13 CDC25A RFC3 NKX2-4 MAP7D2 RFC5 CCT4 HPRT1 CAMKV SNRPB CRYGD KLRG2 PRDM13 ZIC5 RPS2 NKX2-8 EXO1 CDC6 PRELID1P1
ZBTB33 BARHL2 DARS2 CKMT1B ZIC2 BORA SCML2 CSE1L RUMY4 CDC7 GMNN RPS4X RRP1B C1QBP CKMT1A INTS14 C9orf40 CDC45 DTL HAUS6 NCAPG2 CDCA5 RBM11 GLA EN2
XRCC6 PARP1 MAD2L1 RRM2P3 ESX1 NCAPD3 RUMY2 PPP1R8 HMX2 MNX1 SRP9 ERCC6L RNASEH2A NDC1 AC007919.18 MTFR2 ASF1B E2F6P4 HMGN1P35 NUP205 LBR BLM DUSP9 FOXG1 RP5-862P8.2
GLO1 NKX2-2 FBXO5 PCNA RUMY1 SPDYC AC091654.7 HMGN2 DHFR RPSA FEN1 GLDC USP1 NCAPH PSMG1 TCP1 UTP18 RAD54L DCLRE1A TAF5L FANCI RFC2 GFI1 RP11-819M15.2 SASS6
MYBL2 RP11-423H2.1 HNRNPA2B1 HSP90AA1 TAF5 MAGEB2 RFWD3 GEMIN4 SMIM45 TICRR AGK ALG6 AK2 PPAT HDAC1 SLAIN1 MCM4 GART CDT1 AD000091.3 ZWINT MCM2 MCM6 RDM1 DSN1
PDX1 PAICS PYGL SERBP1 PRPS1 TOMM20 JPT2 CCT8 HEY1 SP9 PRIM1 FANCA TIMCC SLC35B4 CNOT6 YTHDF2 CCDC117 RAD51AP1 SNRPA1 MCM10 CDK2 NUS1 TIMELESS INTS7 DLX4
TP73 SMC1A ARHGAP19 CCT7 ESPL1 RADX RRM1 RRM2 TUBA1B SAAL1 HNRNPA1 RUMY3 SSRP1 H2AZ1 NEIL3 RCC2 DONSON CALCB MCMBP FIGNL1 POLA2 BIRC5 FBL YDJC AP000936.1
TFAM GINS1 MCM7 GMCL1 PLAC1 PIP5K1A DCLRE1B PMAIP1 PACC1 GPR180 HMX1 MSH2 BEX5 CDK1 GPRIN1 ZWILCH FOXC1 THOC3 ARF1 HMGXB4 HASPIN CDCA7 SFTA3 FOXB1 NKX2-1
CENPH PRPS2 CRYGFP RP11-889L3.4 SRSF7 UPF3B PCGF6 ZCCHC12 RP5-1009N12.1 MIEF1 DIS3 EIF2AK1 NDFIP2 SUPT16H RFC4 RPL36A RHEBL1 SHISA8 CCNE2 PLK4 PRC1 TUBG1 DHX33 FANCG NUP160
UBE2C F12 IRS4 SFXN1 RPA2 NOL11 CSNK1E UBE2T FOXM1 POC1A PLK1 DMBX1 RAD18 CCT3 CDC25C GINS2 NUF2 TRIP13 KIF4A COCH MMGT1 NUP210 DEPDC1 PKMYT1 DEPDC1B
TOPBP1 CD19 CSTF2 ILF2 CASP2 PSAT1P1 RPL7A HNRNPAB BEND4 RP6-24A23.6 HNRNPD SLC25A10 HMGN1 SLC27A2 SLC25A5 SLC18B1 HMGN2P6 NUP133 DSCC1 HNRNPC RAD54B API5 CENPU SMARCD1 C5orf34
E2F2 ANKRD34B UTF1 SMC4 PRELID3B CCSAP SRSF9 NEMP1 UBA2 TACC3 GMPS EME1 RHBDL3 MCM3 VRK1 RHEB TROAP TTK EIF3I CDC20 SENP3 CTPS1 HBQ1 NT5C3B RAB6D
